Organism: Xenopus tropicalis
Source: Gene Ontology annotations
Aspect: cellular component
Evidence codes: IBA biological aspect of ancestor

Genes annotated directly (2):
- kmt2e (lysine (K)-specific methyltransferase 2E): part of, IBA
- setd5 (SET domain containing 5): part of, IBA

GO term: Rpd3L-Expanded complex
A protein complex that contains a histone deacetylase and is part of the chromatin remodeling machinery. In Saccharomyces cerevisiae this complex contains the Rpd3p, Sin3p, Ume1p, Pho23p, Sap30p, Sds3p, Cti6p, Rxt2p, Rxt3p, Dep1p, Ume6p, Ash1p, Dot6p, Snt1, Sif2p, Set3p, Hos2p, Tos4p and Tod6p proteins.
Identifier: GO:0070210
Synonyms: Clr6-LE complex
Parent terms: is a histone deacetylase complex; part of nuclear chromosome; part of chromatin
